Organism: Homo sapiens
Source: ChEA3 tissue library, cervix
Content: genes co-expressed with the factor in samples of this tissue

Co-expressed genes (300):
KANK2 TIMP2 LOX PALLD PBXIP1 APPL2 BEND6 HOXA13 BACE1 DIXDC1 PAM NPR2 EFEMP2 SNAP91 TMOD1 GNA14 XG SELENOP ZCCHC14 AEBP1 COL14A1 EMILIN1 ADAMTS7 ISLR ECM1
SGIP1 LUM PTGES3P1 MMP2 FYCO1 LRRN1 SPON2 NLGN1 MICAL1 PTGDR PROS1 DCN CTSO HEPH COL6A2 SPHKAP CTSK BRINP1 COL6A3 KCND2 STON1 WNT2 CLIP2 CPXM1 THBS2
C1S MXRA8 MAP1A CDO1 PCDHGA12 PAMR1 CALD1 RP11-703I16.3 DOK5 CNRIP1 COL24A1 PCDHA6 COL6A1 VAT1L HOXD12 COL1A2 KCNK2 AKAP19 NFATC4 ADAM33 PCDHB5 MDK CYBRD1 BCL2L10 PTGFR
PCDHGB2 COL1A1 FAP BGN TMEM35A SERPING1 PARVA CTHRC1 C1QTNF5 EPS8 RSPO1 THY1 PRRX1 C1R TBC1D3E METTL24 TCEAL7 RP11-798K23.5 MITF SERPINF1 NR2F2 CCDC178 TMEM204 ABCA6 EVA1B
PCDHGB7 CEMIP MTCL3 ANGPTL2 NIPAL2 PCDHB3 PTN OLFML3 NDN MAP1B LRCH2 RXFP1 SULF1 PLPP4 SAP30L PCDHGA3 TMEM132D TMEM215 FAM162B USP9YP21 TMEM200A TMEM252 RNF144A DPYSL3 LOC100421166
CATSPERT GPRASP2 PCDHGB4 DCAF12L2 HYDIN2 CLIP3 GTF2IP4 CCL11 PDZRN3 HS3ST5 NEFM STMN2 HOXD13 ZNF521 ZMAT4 RP13-565O16.2 AMOT MKX CRACD MFAP4 ASTN1 LRFN5 RBMXP4 MGP DPP4
SHISAL1 KCNT2 UBE2D3P3 FMOD CTTNBP2 MRC2 ANTXR1 ACSS3 LRRC17 POMC PCDHA7 HSPB2-C11orf52 HSD17B14 PDGFD RBM24 MFGE8 HHIPL1 AGTR1 PDGFRA NAP1L3 TNFSF12 ABCA9 WT1 ZNF454 EDA2R
ZNF502 SH3PXD2B GPNMB U82695.9 PCDHA3 TPST1 ZNF804A XPNPEP2 ST8SIA2 C8orf48 FBLN5 SPOCK1 GPC6 SNX9 GTF2A1L GNG8 HPSE2 HSPB6 MYZAP FAM114A1 NYNRIN FIBIN VGLL4 CD99 ADGRL4
PNMA8B LRP1 FGF7 PCDHA8 SH3D19 PCDHB7 SFRP1 ITM2C CADPS2 FBLN1 TCEAL2 PKD2 FAM20A ZEB1 VIM SSC5D CSDC2 GRIA3 CLIC4 ASAP3 PKIG RSPO2 HSPB2 TRPA1 ALDH1A2
TCF21 POSTN ADCY8 LIMS4 DACT1 RP11-578F21.10 CDH11 PCDHGA11 CORO2B FRZB PCDH18 PCDHGA4 CASP12 DDAH2 CYS1 TENM4 TP53INP1 ANXA6 CNTN6 COL21A1 LL0XNC01-240C2.1 KRTAP1-5 PURG TAGLN PRSS35
HTRA1 AXIN2 CXCL12 PRUNE2 CNTNAP3P1 RERE PCDHB4 ZDHHC2 LRRC66 GREM1 CD248 SLC2A12 TEAD2 TMSB15A SLC2A10 CHRM2 MAGEH1 SLC40A1 KIDINS220 SHISA4 FAM131B GPRASP1 MSTN ATP5PBP5 PCDHA2
NBL1 RASL12 TRPC3 HFM1 VAT1 RET MOXD1 WBP1L LRRN4CL APBB1 AC026369.1 ATP8B2 C14orf132 RP11-49C9.2 BMERB1 MAPK10 SEMA3C PXK CILK1 FNDC4 H2BW2 GOLGA6L5P PLXDC2 SGCD LOXL1

Transcription factor: PBX1 (PBX homeobox 1)
